Organism: Homo sapiens
Source: Enrichr library Jensen COMPARTMENTS
Set type: proteins located in a subcellular compartment
Resource: http://compartments.jensenlab.org/

Genes (12):
- XPA (XPA, DNA damage recognition and repair factor)
- RAD23B (RAD23 nucleotide excision repair protein B)
- ERCC8 (ERCC excision repair 8, CSA ubiquitin ligase complex subunit)
- POLE2 (DNA polymerase epsilon 2, accessory subunit)
- ERCC1 (ERCC excision repair 1, endonuclease non-catalytic subunit)
- POLD1 (DNA polymerase delta 1, catalytic subunit)
- CETN2 (centrin 2)
- CHRAC1 (chromatin accessibility complex subunit 1)
- POLE4 (DNA polymerase epsilon 4, accessory subunit)
- XPC (XPC complex subunit, DNA damage recognition and repair factor)
- ERCC4 (ERCC excision repair 4, endonuclease catalytic subunit)
- POLE (DNA polymerase epsilon, catalytic subunit)

Set: nucleotide-excision repair complex
